Transcription factor: Creb3l4 (cAMP responsive element binding protein 3-like 4)
Species: Mus musculus
Database: TFLink, small-scale evidence

Targets (1):
- Edem1 (ER degradation enhancer, mannosidase alpha-like 1): inferred by curator [TRRUST]; PMID 15938716, 29087512
